Organism: Dictyostelium discoideum
Source: Gene Ontology annotations
Aspect: molecular function
Evidence codes: IBA biological aspect of ancestor; IC inferred by curator; IDA direct assay; IEA electronic annotation

Genes annotated directly (2):
- dhcA (cytoplasmic dynein heavy chain): enables, IDA PMID:19864630; IEA; IBA
- dicA (cytoplasmic dynein intermediate chain): enables, IC PMID:19864630

GO term: minus-end-directed microtubule motor activity
A motor activity that generates movement along a microtubule toward the minus end, driven by ATP hydrolysis.
Identifier: GO:0008569
Synonyms: ATP-dependent microtubule motor activity, minus-end-directed; ATP-dependent minus-end-directed microtubule motor activity; microtubule motor activity, minus-end-directed; minus-end-directed ATP-dependent microtubule motor activity
Parent terms: is a microtubule motor activity
